# AAAGGAC

Organism: Gallus gallus
Source: miEAA, miRBase Seed family mature

microRNAs (1):
- gga-miR-1456-5p
